complement receptor mediated signaling pathway
Gallus gallus, Gene Ontology annotations

The series of molecular signals generated as a consequence of a component of the complement pathway binding to a complement receptor. Such components include both whole complement proteins and fragments of complement proteins generated through the activity of the complement pathway.

Identifier: GO:0002430
Synonyms: complement receptor mediated signalling pathway
Parent terms: is a immune response-activating cell surface receptor signaling pathway
Child terms with annotated genes: complement component C5a signaling pathway (1)
Aspect: biological process
Evidence codes: IBA biological aspect of ancestor; IEA electronic annotation

Genes annotated directly (4):
- C3AR1 (complement C3a receptor 1): involved in, IBA; IEA
- C5AR1 (complement C5a receptor 1): involved in, IEA
- GPLD1 (glycosylphosphatidylinositol specific phospholipase D1): involved in, IEA
- RGCC (regulator of cell cycle): involved in, IBA; IEA

Genes annotated directly: involved in, IBA (4):
- A0A8V0XCU2
- CMKLR1 (chemerin chemokine-like receptor 1)
- LOC415616 (ras GTPase-activating-like protein IQGAP1-like)
- LOC427665
